SK-N-DZ
Homo sapiens, Harmonizome dataset COSMIC Cell Line Gene Mutation Profiles

Neuroblastoma cell line derived in 1978 from a bone marrow metastasis from a 2 years old caucasian female child with poorly differentiated embryonal neuroblastoma. (BRENDA Tissue and Enzyme Source Ontology, BTO_0004217)

Set type: cell line
Association: gene-cell line associations by mutation of gene in cell line
Measurement: gene mutation by data aggregation

Genes (376):
ABCA13 ABCB11 ABCE1 ACTN2 ADAD2 ADAMTS1 ADAMTSL2 AFAP1 AHNAK2 AIFM2 AIFM3 ALPG ANGPT1 ANGPT4 ANKRD13A ANKRD27 ANKRD36 ANKRD62 APOH ARGFX ARHGAP19 ARHGEF4 ASH1L ASPM ATM
ATP9B B4GALT7 BAZ1A BCAS3 BIRC6 BMP8B BRCA1 BRD1 CABIN1 CACNA1B CACNA1H CADPS CATSPER3 CC2D2B CCDC149 CCDC54 CCS CD164 CD200R1 CD2AP CD44 CD96 CDC42 CDHR3 CDK11A
CDK5RAP1 CEP85 CFHR3 CHD7 CHRNA6 CHSY1 CHTF18 CLOCK CMKLR2 COIL COL25A1 COL3A1 COL4A5 COL8A2 CPSF6 CRHR1 CRIM1 CRTAC1 CSRP1 CTBP2 CYP19A1 CYP2C18 CYP4V2 CYSLTR2 DCDC2C
DENND2C DENND5A DMBT1 DNAH1 DNAH9 DNER DNMT3L DOT1L DPP6 DSEL DUOXA2 DUS3L DYTN ECT2L EML3 ENTREP2 EP300 ERBB2 EXOC3L1 EZR FAABTP FAHD2B FAM185A FAM186A FANCC
FBH1 FBN3 FBXO40 FNDC7 FOXG1 FOXP2 FRG1 FRG2C FRMD4B FRMD7 GABPB2 GABRG2 GAK GALNT7 GCNT4 GEMIN4 GGN GIGYF2 GJC1 GLCE GLYATL2 GOLGA8J GP2 GPR18 GPRC5D
GPRIN1 GRM4 GRM5 GRM7 GTF3C1 H2AC12 HLA-C HMCN1 HOXB8 HPS5 HS3ST1 HSH2D HSPG2 HYDIN IARS1 ICE2 IGSF1 IGSF9 INO80 INPP5B INSR INTS1 IQCN ITGAX ITIH3
JAKMIP2 KCNJ8 KDM4E KDM5B KIAA0753 KIAA1549 KIAA1671 KIAA1755 KIF18B KIF21A KIR3DL3 KLHDC2 KMT2D KRT17P1 KRT6C LAMA4 LAMB3 LCE1A LCK LINS1 LMO1 LNP1 LPIN1 LRRN1 LRTM2
LTA4H MAGEC2 MAN1B1 MAP3K13 MAP3K2 MBL2 MCTS1 MFRP MMD MON2 MPHOSPH9 MRPL3 MSX2 MTMR1 MTO1 MUC12 MYH13 MYH6 MYLK3 MYO1G MYO5C MYOZ2 NAPA NAT10 NBEAL1
NCKAP5 NDRG3 NDUFAF1 NEB NEK3 NLRP4 NLRP5 NLRP9 NMNAT1 NMNAT2 NOBOX NPHS1 NPSR1 NSFL1C NUMA1 NUP35 NXPH3 OR13C4 OR13H1 OR13J1 OR1C1 OR1E2 OR2T4 OR51I1 OSBPL10
OSMR P2RX3 PARP3 PCBP4 PCDH15 PCDHGA11 PDZD2 PFKFB3 PHAX PIK3C2G PIWIL3 PJA1 PLEKHA5 PLEKHM1 PLXNA2 PLXNA4 PMS2 POLE2 POLR3GL POR POTED PPL PPP1R12B PRKG2 PRLH
PRR14L PRR5 PSTK PTPN13 PTPN18 PTPN23 PUS7L PXDN PYGM RAB3IP RAPGEF1 RARS2 RASAL1 RASL11B RBM15B RCC1 RFPL1 RGPD3 RGS9 RNASE12 RNASEL RNF220 ROR2 RP1L1 RPL14
RPUSD2 RSPH10B2 RTL8B RXFP2 RYR2 SALL1 SALL3 SAMHD1 SCAMP2 SCGB2A2 SCN10A SCNN1G SEC24A SEL1L2 SEMA3D SERAC1 SETD4 SH3RF3 SH3TC2 SHH SIK2 SIPA1L1 SLC17A9 SLC19A2 SLC30A5
SLC38A1 SLC4A1AP SLC4A9 SLC61A1 SLC6A14 SLCO3A1 SLFN11 SLMAP SMOC1 SMPDL3A SNRPB SNTB1 SNX13 SNX19 SOCS3 SOX10 SPATS2 SPIRE2 SQSTM1 SREBF2 SRGN SSH1 SULT1B1 SWT1 SYNE1
SYTL3 TADA1 TAS2R20 TBC1D10B TCF20 TCF4 TECTA TEKT4 THBD THNSL1 TLR1 TMEM200B TMPRSS11B TMPRSS7 TNC TNF TNFSF13B TP53 TPTE TRAF2 TRPM1 TSPAN11 TSPAN6 TTC27 UBR1
UBR4 UGT2B28 UGT2B7 UNC13C UROS UTP20 VIRMA WNT5B WRN WT1 XRN2 ZC3H7A ZDBF2 ZFR ZNF157 ZNF208 ZNF281 ZNF318 ZNF365 ZNF557 ZNF618 ZNF692 ZNF705G ZNF837 ZSWIM3
ZWINT
